Organism: Mus musculus
Source: CellMarker 2.0
Tissue: Subcutaneous adipose tissue
Condition: normal

Marker genes (1):
- Cd34 (CD34 antigen): experiment (PMID 33707431)

Cell type: Stem cell, Subcutaneous adipose tissue
Cell Ontology: CL:0000034
Papers: Asc-1 regulates white versus beige adipocyte fate in a subcutaneous stromal cell population. Nature communications 2021 (PMID 33707431)
